microRNA set: Highly expressed in Mesenchymal stem cell derived umbilical cord
Species: Rattus norvegicus
Database: miEAA, Cellular miRNAome Highly expressed mature

microRNAs (10):
- rno-let-7c-5p
- rno-let-7f-5p
- rno-miR-100-5p
- rno-miR-10a-5p
- rno-miR-127-3p
- rno-miR-143-3p
- rno-miR-21-5p
- rno-miR-22-3p
- rno-miR-27a-3p
- rno-miR-92a-3p
